intrinsic apoptotic signaling pathway
Homo sapiens, miEAA, miRPathDB GO Biological process mature

microRNAs (71):
- hsa-miR-138-5p
- hsa-miR-15a-5p
- hsa-miR-484
- hsa-miR-126-3p
- hsa-miR-503-5p
- hsa-miR-205-5p
- hsa-miR-181b-5p
- hsa-miR-210-3p
- hsa-miR-145-5p
- hsa-miR-22-3p
- hsa-miR-128-3p
- hsa-miR-195-5p
- hsa-miR-708-5p
- hsa-miR-6874-3p
- hsa-miR-663a
- hsa-miR-6795-5p
- hsa-miR-16-5p
- hsa-miR-29b-3p
- hsa-miR-153-3p
- hsa-miR-92a-3p
- hsa-miR-1207-5p
- hsa-miR-19a-3p
- hsa-miR-184
- hsa-miR-203a-3p
- hsa-miR-26a-5p
- hsa-miR-155-5p
- hsa-miR-625-3p
- hsa-miR-15b-5p
- hsa-miR-17-5p
- hsa-miR-25-3p
- hsa-miR-6887-5p
- hsa-miR-615-3p
- hsa-miR-199a-5p
- hsa-miR-155-3p
- hsa-miR-27a-3p
- hsa-miR-34a-5p
- hsa-miR-92b-3p
- hsa-miR-135a-5p
- hsa-miR-505-5p
- hsa-miR-148b-5p
- hsa-miR-146a-5p
- hsa-miR-221-3p
- hsa-miR-125a-5p
- hsa-miR-429
- hsa-miR-181a-5p
- hsa-miR-23b-3p
- hsa-miR-4763-3p
- hsa-miR-125b-1-3p
- hsa-miR-6755-5p
- hsa-miR-143-3p
- hsa-miR-29a-3p
- hsa-miR-331-3p
- hsa-miR-744-5p
- hsa-miR-133b
- hsa-miR-21-5p
- hsa-miR-24-3p
- hsa-miR-582-5p
- hsa-miR-31-5p
- hsa-miR-182-5p
- hsa-miR-125b-5p
- hsa-miR-26b-5p
- hsa-miR-193b-3p
- hsa-miR-20b-5p
- hsa-miR-6732-5p
- hsa-miR-448
- hsa-miR-6885-5p
- hsa-miR-199a-3p
- hsa-miR-328-5p
- hsa-miR-204-5p
- hsa-miR-200c-3p
- hsa-miR-451a
